GLI2 (GLI family zinc finger 2)
Homo sapiens, TFLink, small-scale evidence

Targets (118):
- ABCA1 (ATP binding cassette subfamily A member 1): inferred by curator [TFactS_via_DoRothea]; PMID 22761861, 14691458
- ADD3 (adducin 3): inferred by curator [TFactS_via_DoRothea]; PMID 22761861, 14691458
- AKAP4 (A-kinase anchoring protein 4): inferred by curator [TFactS_via_DoRothea]; PMID 22761861, 14691458
- ATP10B (ATPase phospholipid transporting 10B (putative)): chromatin immunoprecipitation assay, inferred by curator [GTRD, TFactS_via_DoRothea]; PMID 22761861, 14691458, 27924024
- ATP9A (ATPase phospholipid transporting 9A): inferred by curator [TFactS_via_DoRothea]; PMID 22761861, 14691458
- BCL2 (BCL2 apoptosis regulator): inferred by curator [TRED, TRRUST]; PMID 17202159, 29087512, 16880536, 21135115
- BCL6 (BCL6 transcription repressor): inferred by curator [TFactS_via_DoRothea]; PMID 22761861, 14691458
- BHLHE41 (basic helix-loop-helix family member e41): inferred by curator [TRRUST]; PMID 24165159, 29087512
- BLVRA (biliverdin reductase A): inferred by curator [TFactS_via_DoRothea]; PMID 22761861, 14691458
- BMP1 (bone morphogenetic protein 1): inferred by curator [TFactS_via_DoRothea]; PMID 22761861, 14691458
- BMP7 (bone morphogenetic protein 7): chromatin immunoprecipitation assay, inferred by curator [GTRD, TFactS_via_DoRothea]; PMID 22761861, 14691458, 27924024
- BRD2 (bromodomain containing 2): chromatin immunoprecipitation assay, inferred by curator [GTRD, TFactS_via_DoRothea]; PMID 22761861, 14691458, 27924024
- CAMK1 (calcium/calmodulin dependent protein kinase I): inferred by curator [TFactS_via_DoRothea]; PMID 22761861, 14691458
- CCL17 (C-C motif chemokine ligand 17): inferred by curator [TFactS_via_DoRothea]; PMID 22761861, 14691458
- CCND1 (cyclin D1): inferred by curator [TFactS_via_DoRothea]; PMID 22761861, 14691458
- CCNG2 (cyclin G2): inferred by curator [TFactS_via_DoRothea]; PMID 22761861, 14691458
- CDC45 (cell division cycle 45): inferred by curator [TFactS_via_DoRothea]; PMID 22761861, 14691458
- CDC7 (cell division cycle 7): inferred by curator [TFactS_via_DoRothea]; PMID 22761861, 14691458
- CDH1 (cadherin 1): chromatin immunoprecipitation assay, inferred by curator [GTRD, TRRUST]; PMID 27924024, 29087512, 23890107
- CDK1 (cyclin dependent kinase 1): inferred by curator [TFactS_via_DoRothea]; PMID 22761861, 14691458
- CDKN1A (cyclin dependent kinase inhibitor 1A): inferred by curator [TFactS_via_DoRothea]; PMID 22761861, 14691458
- CEACAM6 (CEA cell adhesion molecule 6): inferred by curator [TFactS_via_DoRothea]; PMID 22761861, 14691458
- CEACAM7 (CEA cell adhesion molecule 7): inferred by curator [TFactS_via_DoRothea]; PMID 22761861, 14691458
- CFLAR (CASP8 and FADD like apoptosis regulator): chromatin immunoprecipitation assay, inferred by curator [GTRD, TFactS_via_DoRothea]; PMID 22761861, 18264131, 27924024
- CKS1B (CDC28 protein kinase regulatory subunit 1B): chromatin immunoprecipitation assay, inferred by curator [GTRD, TFactS_via_DoRothea]; PMID 22761861, 14691458, 27924024
- CLEC2B (C-type lectin domain family 2 member B): inferred by curator [TFactS_via_DoRothea]; PMID 22761861, 14691458
- CLK1 (CDC like kinase 1): inferred by curator [TFactS_via_DoRothea]; PMID 22761861, 14691458
- CLK2 (CDC like kinase 2): inferred by curator [TFactS_via_DoRothea]; PMID 22761861, 14691458
- CNTN2 (contactin 2): inferred by curator [TFactS_via_DoRothea]; PMID 22761861, 14691458
- COL5A2 (collagen type V alpha 2 chain): inferred by curator [TFactS_via_DoRothea]; PMID 22761861, 14691458
- CTR9 (CTR9 component of Paf1/RNA polymerase II complex): chromatin immunoprecipitation assay, inferred by curator [GTRD, TFactS_via_DoRothea]; PMID 22761861, 14691458, 27924024
- CTSL (cathepsin L): inferred by curator [TFactS_via_DoRothea]; PMID 22761861, 14691458
- DLX3 (distal-less homeobox 3): inferred by curator [TFactS_via_DoRothea]; PMID 22761861, 14691458
- DLX5 (distal-less homeobox 5): inferred by curator [TFactS_via_DoRothea]; PMID 22761861, 14691458
- DST (dystonin): inferred by curator [TFactS_via_DoRothea]; PMID 22761861, 14691458
- E2F1 (E2F transcription factor 1): inferred by curator [TFactS_via_DoRothea]; PMID 22761861, 14691458
- EDN1 (endothelin 1): inferred by curator [TFactS_via_DoRothea]; PMID 22761861, 14691458
- EFEMP1 (EGF-like fibulin extracellular matrix protein 1): inferred by curator [TFactS_via_DoRothea]; PMID 22761861, 14691458
- EFNA1 (ephrin A1): inferred by curator [TFactS_via_DoRothea]; PMID 22761861, 14691458
- EGFR (epidermal growth factor receptor): inferred by curator [TFactS_via_DoRothea]; PMID 22761861, 14691458
- FAS (Fas cell surface death receptor): inferred by curator [TRRUST]; PMID 29087512, 21135115
- FASN (fatty acid synthase): inferred by curator [TRRUST]; PMID 29087512, 21135115
- FEN1 (flap structure-specific endonuclease 1): inferred by curator [TFactS_via_DoRothea]; PMID 22761861, 14691458
- FGF13 (fibroblast growth factor 13): inferred by curator [TFactS_via_DoRothea]; PMID 22761861, 14691458
- FOXA2 (forkhead box A2): inferred by curator [TRED, TRRUST]; PMID 17202159, 29087512, 19360354
- FOXC2 (forkhead box C2): inferred by curator [TRRUST]; PMID 29087512, 19360354
- FOXE1 (forkhead box E1): inferred by curator [TFactS_via_DoRothea, TRED, TRRUST]; PMID 14691458, 15367491, 19360354, 22761861, 29087512, 17202159 and 1 more
- FOXF1 (forkhead box F1): inferred by curator [TRRUST]; PMID 23034409, 29087512, 19360354
- FOXL1 (forkhead box L1): inferred by curator [TRRUST]; PMID 29087512, 19360354
- FST (follistatin): inferred by curator [TFactS_via_DoRothea, TRRUST]; PMID 14691458, 22761861, 29087512, 15140221, 18319260
- FZD6 (frizzled class receptor 6): inferred by curator [TFactS_via_DoRothea]; PMID 22761861, 14691458
- FZR1 (fizzy and cell division cycle 20 related 1): chromatin immunoprecipitation assay, inferred by curator [GTRD, TRRUST]; PMID 27924024, 29087512, 23890107
- GLI1 (GLI family zinc finger 1): inferred by curator [KEGG_via_DoRothEA, TFactS_via_DoRothea, TRED]; PMID 27899662, 15175043, 22761861, 17202159, 9636069, 12165851
- H2AX (H2A.X variant histone): chromatin immunoprecipitation assay, inferred by curator [GTRD, TRRUST]; PMID 21860067, 29087512, 27924024
- H2BC21 (H2B clustered histone 21): inferred by curator [TFactS_via_DoRothea]; PMID 22761861, 14691458
- HLA-DRA (major histocompatibility complex, class II, DR alpha): inferred by curator [TFactS_via_DoRothea]; PMID 22761861, 14691458
- HLA-E (major histocompatibility complex, class I, E): inferred by curator [TFactS_via_DoRothea]; PMID 22761861, 14691458
- HPGD (15-hydroxyprostaglandin dehydrogenase): inferred by curator [TFactS_via_DoRothea]; PMID 22761861, 14691458
- HSPA4 (heat shock protein family A (Hsp70) member 4): chromatin immunoprecipitation assay, inferred by curator [GTRD, TFactS_via_DoRothea]; PMID 22761861, 14691458, 27924024
- IFITM1 (interferon induced transmembrane protein 1): inferred by curator [TFactS_via_DoRothea]; PMID 22761861, 14691458
- IFITM5 (interferon induced transmembrane protein 5): inferred by curator [TRRUST]; PMID 23530031, 29087512
- IFNGR1 (interferon gamma receptor 1): inferred by curator [TFactS_via_DoRothea]; PMID 22761861, 14691458
- IGFBP3 (insulin like growth factor binding protein 3): inferred by curator [TFactS_via_DoRothea]; PMID 22761861, 14691458
- IL13 (interleukin 13): inferred by curator [TFactS_via_DoRothea]; PMID 22761861, 14691458
- IL1R2 (interleukin 1 receptor type 2): chromatin immunoprecipitation assay, inferred by curator [GTRD, TFactS_via_DoRothea]; PMID 22761861, 14691458, 27924024
- IL6 (interleukin 6): inferred by curator [TFactS_via_DoRothea]; PMID 22761861, 14691458
- ILF3 (interleukin enhancer binding factor 3): inferred by curator [TFactS_via_DoRothea]; PMID 22761861, 14691458
- IRF9 (interferon regulatory factor 9): inferred by curator [TFactS_via_DoRothea]; PMID 22761861, 14691458
- ITGA6 (integrin subunit alpha 6): inferred by curator [TFactS_via_DoRothea]; PMID 22761861, 14691458
- ITGB1 (integrin subunit beta 1): chromatin immunoprecipitation assay, inferred by curator [GTRD, TFactS_via_DoRothea]; PMID 22761861, 14691458, 27924024
- JAG1 (jagged canonical Notch ligand 1): inferred by curator [TFactS_via_DoRothea]; PMID 22761861, 14691458
- JUN (Jun proto-oncogene, AP-1 transcription factor subunit): inferred by curator [TRRUST]; PMID 29087512, 19219074
- JUNB (JunB proto-oncogene, AP-1 transcription factor subunit): inferred by curator [TFactS_via_DoRothea]; PMID 22761861, 14691458
- LAMB3 (laminin subunit beta 3): chromatin immunoprecipitation assay, inferred by curator [GTRD, TFactS_via_DoRothea]; PMID 22761861, 14691458, 27924024
- LUM (lumican): inferred by curator [TFactS_via_DoRothea]; PMID 22761861, 14691458
- MAD2L1 (mitotic arrest deficient 2 like 1): chromatin immunoprecipitation assay, inferred by curator [GTRD, TFactS_via_DoRothea]; PMID 22761861, 14691458, 27924024
- MAP3K4 (mitogen-activated protein kinase kinase kinase 4): inferred by curator [TFactS_via_DoRothea]; PMID 22761861, 14691458
- MAPK6 (mitogen-activated protein kinase 6): inferred by curator [TFactS_via_DoRothea]; PMID 22761861, 14691458
- MAZ (MYC associated zinc finger protein): chromatin immunoprecipitation assay, inferred by curator [GTRD, TFactS_via_DoRothea]; PMID 22761861, 14691458, 27924024
- MEOX1 (mesenchyme homeobox 1): inferred by curator [TFactS_via_DoRothea]; PMID 22761861, 14691458, 15039437
- MMP10 (matrix metallopeptidase 10): inferred by curator [TFactS_via_DoRothea]; PMID 22761861, 14691458
- MMP13 (matrix metallopeptidase 13): inferred by curator [TFactS_via_DoRothea]; PMID 22761861, 14691458
- MMP2 (matrix metallopeptidase 2): inferred by curator [TFactS_via_DoRothea]; PMID 22761861, 14691458
- MSX2 (msh homeobox 2): inferred by curator [TFactS_via_DoRothea]; PMID 22761861, 14691458
- MTSS1 (MTSS I-BAR domain containing 1): inferred by curator [TRED]; PMID 17202159
- MUC5AC (mucin 5AC, oligomeric mucus/gel-forming): inferred by curator [TRRUST]; PMID 20972463, 29087512
- MYC (MYC proto-oncogene, bHLH transcription factor): inferred by curator [TFactS_via_DoRothea]; PMID 22761861, 14691458
- NPY2R (neuropeptide Y receptor Y2): inferred by curator [TFactS_via_DoRothea]; PMID 22761861, 14691458
- PCNA (proliferating cell nuclear antigen): inferred by curator [TFactS_via_DoRothea]; PMID 22761861, 14691458
- PDGFRA (platelet derived growth factor receptor alpha): inferred by curator [TRRUST]; PMID 29087512, 21135115
- PI3 (peptidase inhibitor 3): inferred by curator [TFactS_via_DoRothea]; PMID 22761861, 14691458
- PPP1CB (protein phosphatase 1 catalytic subunit beta): inferred by curator [TFactS_via_DoRothea]; PMID 22761861, 14691458
- PRKACA (protein kinase cAMP-activated catalytic subunit alpha): chromatin immunoprecipitation assay, inferred by curator [GTRD, TFactS_via_DoRothea]; PMID 22761861, 14691458, 27924024
- PTCH1 (patched 1): chromatin immunoprecipitation assay, inferred by curator [GTRD, KEGG_via_DoRothEA, TFactS_via_DoRothea]; PMID 14691458, 27899662, 15087129, 22761861, 27924024, 9636069
- PTEN (phosphatase and tensin homolog): inferred by curator [TFactS_via_DoRothea]; PMID 22761861, 14691458
- RAPGEFL1 (Rap guanine nucleotide exchange factor like 1): inferred by curator [TFactS_via_DoRothea]; PMID 22761861, 14691458
- RHOH (ras homolog family member H): inferred by curator [TFactS_via_DoRothea]; PMID 22761861, 14691458
- RNASE3 (ribonuclease A family member 3): inferred by curator [TFactS_via_DoRothea]; PMID 22761861, 14691458
- RORC (RAR related orphan receptor C): inferred by curator [TFactS_via_DoRothea]; PMID 22761861, 14691458
- SERPINB2 (serpin family B member 2): inferred by curator [TFactS_via_DoRothea]; PMID 22761861, 14691458
- SOCS1 (suppressor of cytokine signaling 1): chromatin immunoprecipitation assay, inferred by curator [GTRD, TRRUST]; PMID 24058673, 29087512, 27924024
- SPART (spartin): inferred by curator [TFactS_via_DoRothea]; PMID 22761861, 14691458
- SPRR2A (small proline rich protein 2A): inferred by curator [TFactS_via_DoRothea]; PMID 22761861, 14691458
- SYTL2 (synaptotagmin like 2): inferred by curator [TFactS_via_DoRothea]; PMID 22761861, 14691458
- TEAD1 (TEA domain transcription factor 1): inferred by curator [TFactS_via_DoRothea]; PMID 22761861, 14691458
- TGFA (transforming growth factor alpha): inferred by curator [TFactS_via_DoRothea]; PMID 22761861, 14691458
- TGFBI (transforming growth factor beta induced): inferred by curator [TFactS_via_DoRothea]; PMID 22761861, 14691458
- TIMP3 (TIMP metallopeptidase inhibitor 3): inferred by curator [TFactS_via_DoRothea]; PMID 22761861, 14691458
- TNC (tenascin C): inferred by curator [TFactS_via_DoRothea]; PMID 22761861, 14691458
- TNFRSF10B (TNF receptor superfamily member 10b): chromatin immunoprecipitation assay, inferred by curator [GTRD, TRRUST]; PMID 29087512, 27924024, 21135115
- TOB1 (transducer of ERBB2, 1): chromatin immunoprecipitation assay, inferred by curator [GTRD, TFactS_via_DoRothea]; PMID 22761861, 14691458, 27924024
- UGCG (UDP-glucose ceramide glucosyltransferase): inferred by curator [TFactS_via_DoRothea]; PMID 22761861, 14691458
- UGT1A1 (UDP glucuronosyltransferase family 1 member A1): inferred by curator [TFactS_via_DoRothea]; PMID 22761861, 14691458
- VAV3 (vav guanine nucleotide exchange factor 3): inferred by curator [TFactS_via_DoRothea]; PMID 22761861, 14691458
- VDR (vitamin D receptor): inferred by curator [TFactS_via_DoRothea]; PMID 22761861, 14691458
- VIPR1 (vasoactive intestinal peptide receptor 1): chromatin immunoprecipitation assay, inferred by curator [GTRD, TFactS_via_DoRothea]; PMID 22761861, 14691458, 27924024
- WNT2B (Wnt family member 2B): inferred by curator [KEGG_via_DoRothEA, TRRUST]; PMID 29087512, 19360354, 27899662
- ZFC3H1 (zinc finger C3H1-type containing): inferred by curator [TFactS_via_DoRothea]; PMID 22761861, 14691458
